ZNF140 (zinc finger protein 140)
Homo sapiens, ChIP-Atlas target genes

Method: ChIP-seq peaks within 1 kb of the transcription start site, averaged over public experiments; at most 1,000 genes are listed

Genes ranked by mean peak score (177):
TMEM38A, SMIM7, OLIG2, CIZ1, TXNIP, SEMA7A, COL6A1, RNF169, ARRDC4, ZFP64, TTC1, OPLAH, WBP2, ABHD3, STOML2, KDM8, PHF14, NPAS4, MTMR1, ZMYM5, ITSN1, CRYZL1, USP17L5, USP17L30, USP17L29,
USP17L28, USP17L27, USP17L26, USP17L25, USP17L24, BOLA1, IL17RA, PRKAR1A, PTCH2, SEC24C, ATP5F1E, RRN3, LOC112694756, MTO1, TMEM184C, CPLX2, SPATS2L, TRIM15, MED21, KLF11, RND1, SLC25A38, PPP1R12C, CYP4F11, NAPSA,
NOL6, CTTNBP2NL, CNTROB, SDC4, RPL36, TTLL6, ANO2, CLPX, DKK2, MTRNR2L2, HACL2, KLHL26, TEX19, MDGA1, CDS1, SRSF2, MFSD11, ADA, MRPS23, NDST4, NLE1, PLK2, PSMC5, FTSJ3, YAP1,
DPP9, YWHAB, EVC, CLPB, ARIH1, PLD3, C19orf47, CNGA3, KAT8, WNT8A, CARD14, RNF121, LOC100133315, UBE2QL1, GBA1, SRSF6, SNRPD2, QPCTL, CCL4L2, CCL4, RNF150, FAM151B, RAP2C, COQ10A, MTFMT,
ABHD17A, HEBP2, IL12RB1, FRMPD1, DRC2, TIMM17B, PQBP1, RBL2, SLC25A24, RASD2, CD160, TMEM132E, SDR42E2, ASGR2, TNFRSF12A, LGR6, ZNF773, ENPP1, DVL2, ELF2, AMDHD1, ARSA, MYCL, CALCB, HOXB13,
CREB5, STYK1, RAPGEF2, VKORC1, MYO18A, NCKAP1L, WSCD1, ZNF527, TRPM6, SPACA6, LSM10, EPHA10, PARP4, LPAR3, LAMP1, DNAJB4, ACTN2, EFHC1, TAFA2, CLDN23, CD300A, CD164, PIAS3, TYW2, OPN4,
MERTK, IFNAR1, TSLIG1, RBBP4, HTR1F, RAB7B, ARFGEF2, ZNF829, ZNF568, DNAJB12, CCDC187, HTR5A, TOMM40, MED10, ZNF706, KISS1, STRIP1, PCNX2, GAGE2C, GAGE2B, GAGE2A, ZNF358, NAGLU, CLASRP, RASGRF2,
ESPNL, UBE2I
